autosomal dominant inheritance
Homo sapiens, Harmonizome dataset HPO Gene-Disease Associations

A mode of inheritance that is observed for traits related to a gene encoded on one of the autosomes (i.e., the human chromosomes 1-22) in which a trait manifests in heterozygotes. In the context of medical genetics, an autosomal dominant disorder is caused when a single copy of the mutant allele is present. Males and females are affected equally, and can both transmit the disorder with a risk of 50% for each child of inheriting the mutant allele. (Human Phenotype Ontology, HP_0000006)

Link: http://compbio.charite.de/hpoweb/showterm?id=HP:0000006
Set type: phenotype
Association: gene-phenotype associations by mapping disease genes to disease phenotypes
Measurement: association by data aggregation

Genes (1134):
MAGEL2, PHOX2B, TWNK, CBFB, TNNT3, CD3E, FGF10, TBX3, PABPN1, STOM, KISS1R, HMGA1, SH2B3, SERPINI1, PHB1, RUNX2, LAMA4, NR3C1, CFC1, MYCN, COL2A1, MYL2, RANBP2, COL6A3, SLC4A1,
GNA11, PAX6, MTAP, HCRT, LEMD3, SPTAN1, TBXAS1, BRCA2, P4HB, CRYBA2, SIX1, NLRP3, PVR, HSPB8, LYZ, EDN3, LYL1, EVC, AFP, KIF2A, CLCN7, HOXD13, IDH2, ASNS, MEFV,
PER2, PDX1, PRPF3, LMX1B, COL7A1, ADAR, CAPN5, IMPDH1, SLC2A1, LRRC8A, TSHR, FLNC, SEPTIN9, MAPK8IP3, PRLR, DIAPH1, COL6A1, MIR17HG, KIF5C, HSPB3, KCNE2, ZFYVE27, EP300, GATA4, DNAJC5,
ACVR1, CHEK2, MLLT10, GDF5, STX16, CRELD1, GPD1L, SNRPE, LITAF, FN1, ATXN1, RBM20, HTT, CRYAA, PSEN2, GNAS-AS1, CFHR5, NEUROD1, RPL15, MYBPC3, PTHLH, TCF12, BRAF, KLF11, NFKB2,
LRSAM1, KIF1A, SNCB, TREX1, CYP2C9, CYP11B1, GNAL, AR, NOTCH2, SLC6A20, RAD21, EDARADD, MSX1, SH3GL1, TINF2, SCNN1A, FGA, TBP, KLF6, SRPX2, EPAS1, ACTB, ERBB4, ATR, GLI3,
TFAP2B, ALPL, TUBB2B, TSC1, PSTPIP1, TCAP, A2M, PDE11A, GNAQ, LBR, RP9, ZFHX4, CAV1, PIK3R2, TLL1, PMS2, NLRP12, NR5A1, CASP10, ENG, BMP4, ALX4, ACTG1, NHERF1, ABCB4,
VAMP1, TRPM4, ARHGEF12, BRIP1, KCND3, FBLN1, MBD5, UMOD, KCNQ1, SCN11A, YAP1, HSF4, DMPK, SOX10, CDKN2A, MFN2, FOXP1, AQP5, MSH6, KLF1, CHRNA2, CRYBB2, LGI1, F2, MLH3,
FLT4, CDH1, KCNJ13, TNFRSF11A, SCN5A, NUP214, LPAR6, TRPV4, CYLD, PRPF6, LZTS1, DNAJB6, POLD1, RNF6, ACTA2, CHRNA4, POU1F1, ATP8B1, SART3, CHRND, FZD4, OSMR, ATXN3, TBX1, RPS24,
MAF, ARHGEF10, LHX4, GDF6, GNAT1, HSD11B1, P2RX2, GJC2, COL4A2, ALDH1A1, ROBO2, SH3BP2, PTDSS1, PDE6B, TCOF1, GNAO1, GPC3, CPA6, ATP1A2, KLHL3, PLCD1, TIA1, SCO2, RGR, ROR2,
GIP, SGCD, KCNT1, TGFBR1, ITPR1, RYR1, DBI, ADAM10, DCN, RPS19, NFIX, FLCN, ABCB6, HBA2, GJB3, KANSL1, KCNQ1OT1, MSR1, RNF135, ACVRL1, DCK, PKD1, AXIN2, TNNI3, NSD1,
SLC6A5, NKX2-1, SHOC2, RNASEL, AQP2, SLC36A2, GMPS, NBEAL2, F12, EPHA2, NSD3, ACAN, VANGL1, MYO6, SCN1B, DIABLO, HNF1B, TBX6, COL9A3, ANG, VWF, KIF5A, OPN1SW, GJA5, ITGB3,
SLC5A7, FUZ, FOXE3, FXYD2, PRKG1, PPP1R3A, GABRG2, NIPBL, PLAU, AIRE, REG1A, ABCC11, KIRREL3, SCNN1B, SMAD6, KCNE3, GJB4, MLF1, KCNQ2, ACTN1, UBB, GNRHR, MAT1A, AARS1, TNFRSF1A,
PLEC, ABL1, KRT85, ENAM, SDHAF2, PPM1D, KCNK9, VHL, TAL1, MYH3, RPS14, PIK3CA, TP53, CASR, GNAI2, TECTA, RPS7, EXT1, PTCH1, POFUT1, EYA4, EIF4G1, LHCGR, GSN, LRRK2,
HBEGF, ASXL1, PRIMPOL, SFTPC, TPM2, GUCY2D, PDGFRL, CHMP2B, IRF6, ADGRV1, ATP2A2, CDH15, KRT9, FH, GCM2, STRC, FBN2, CYCS, SLC3A1, EYA1, KCNJ11, GJB2, KRIT1, FREM1, SLC24A5,
KCTD1, DPEP1, REN, AMPD1, HBA1, FGF5, PDE6H, FSHR, GJA8, LPL, CRYGB, SMOC2, FBLN5, SIX3, NTRK2, GDF2, PGD, CCM2, GFI1, GSDME, GH1, RHBDF2, ZEB2, KCNQ4, CHRNE,
MMP13, GCH1, EDAR, CNBP, FGF8, CALR, COL5A1, INSR, FAM111B, ITGB4, YARS1, DCAF8, CDKN1C, WDR11, DOCK8, DYRK1A, HOXA11, BDNF, MYO7A, CARD11, NOG, TTR, GFAP, CEBPA, COL11A1,
PSG1, NRL, PRRT2, PLN, RB1CC1, LHB, CITED2, VCL, FSCN2, MYH11, CCDC6, FLNB, CACNG2, CYP24A1, SMARCAD1, TBX5, PLCG2, ZSWIM6, VANGL2, SGCE, ABCC9, LPA, IHH, PON1, PRKAR1A,
KIF1B, ADA2, WNK4, SYNGAP1, PLAG1, DNM1L, DIO1, SLC5A2, DICER1, MAP3K1, STIM1, MUTYH, PITX3, CDON, CTNNB1, ANO5, SLC16A1, GUCY2C, PROS1, ERMARD, TRPV3, VAPB, TOR1A, PLCB4, RIT1,
HRG, COL11A2, PMP22, PCSK9, KRT12, KIT, HNF4A, MSH2, NLRP1, SDHC, TUBB3, KRT83, SMARCA4, ASCL1, MUC1, CORIN, SEC63, DSC2, NOTCH3, HTR1A, HEPACAM, TSG101, BCO1, CDK11B, SPINK1,
COL3A1, NEFL, CYP19A1, TLX1, SMARCB1, FCGR2C, IL31RA, EDNRA, GABRB3, PDYN, SALL4, CHD2, HBQ1, CACNB2, RPL5, PRKCG, UBE3A, GRHL2, IL17F, KRT2, SPRED1, SFTPD, BLVRA, KCNJ5, FGFR1,
WFS1, RARB, CDSN, EPB41, MLH1, TNC, HESX1, NR3C2, KCNH2, SNAI2, POGLUT1, GP1BA, NFKBIA, MIB1, EZH2, GNAS, SLC20A2, SLC7A9, TPBG, TFAP2A, HSPD1, ABCA1, ARID1A, GOLGA5, PICALM,
POLG2, CSRP3, PCM1, TERC, SPTLC1, TUBB4A, PIK3R1, PLIN1, SALL1, KRT3, ETV6, PAX9, MYO1A, DSPP, AFG3L2, DISC2, CSNK1D, EGR2, SLC26A8, TNNI2, VPS35, STAT3, SMAD9, CACNA1S, GARS1,
FTH1, ACTC1, SERPIND1, ADCY5, ENPP1, TTN, MYOZ2, SCNN1G, CRYGC, DLX3, TST, COL9A1, KIF7, ZFPM2, HOXD10, MATN3, COL8A2, FBN1, MYH7, BICD2, DPAGT1, PIGT, ATP1A3, TNXB, PTEN,
KITLG, KDR, SHOX, ELP4, PTPN11, ERBB2, ERF, IGF1R, HCN4, HLA-DRA, TGFB2, GDF3, GLMN, ACTA1, CHST3, CIITA, LMNB1, CUL3, SNRNP200, TIMP3, RFXANK, CAV3, KRAS, TEAD1, CACNA1A,
KANK1, GIGYF2, TNPO3, TNFRSF13B, PKD2, SERPINC1, CHRNB1, CDKL5, COL5A2, ATXN2, NEXN, MET, CEACAM16, SLC34A1, NCOA4, STK11, TRIM24, OPTN, DSG1, GDF1, HOXA13, NR2E3, JAG1, GDAP1, ATXN10,
HBB, WNK1, KCNJ2, SCN10A, HRAS, PROM1, PAX2, FBXO38, LMNA, SOX9, RASA1, BAG3, RIMS1, ITM2B, CRYBA4, PRKN, MYD88, NR2F1, CDC73, SUFU, GUCA1A, TEK, BEAN1, CALM1, MYOT,
DYNC1H1, RAX2, ABCC6, MIR96, ETV1, BMPR1B, ZEB1, TRIM33, SLITRK1, ARHGAP31, RBPJ, PDE4D, SRCAP, ABCC8, BAP1, MASTL, FASLG, FOXL2, WASHC5, PRCC, ROM1, EHMT1, GLUD1, ZNF35, F5,
RFX5, MITF, MOG, SSTR5, HBZ, AKT1, ATL3, GUCA1B, ACTN2, PNKD, CEACAM5, KRT74, ZIC2, SF3B4, CXCR4, HBG1, PRKCSH, PRNP, NME1, ELOVL4, KRT1, KRT86, CRYGS, KRT17, HSPB1,
LMBR1, AXIN1, SOD1, PI3, CAMTA1, INS, TMEM43, KRT14, RP1L1, ANK1, NF2, PAX4, SETBP1, MYLK2, EDN1, SLC25A4, LPP, ATXN7, COL4A3, MYH14, MSX2, SACK1H, DLEC1, SLC67A1, CDKN1B,
PIKFYVE, GCK, TFG, NAT1, APOA1, PRPF31, FECH, LRP4, GNB4, WT1, SCN8A, PRDM16, TSPAN12, MAPT, SEPTIN12, GATA6, SYNE2, RNF170, PKLR, CASP8, SEMA4A, SOX17, GNE, PIEZO2, SMAD3,
SYCP3, NSMF, COL4A1, TSHZ1, TICAM1, PDGFRA, ZNF423, MAD1L1, TGM6, SPTA1, JPH2, FGF14, CES1, COL10A1, PDGFB, FOXP2, APC, OTX2, NPM1, MYOC, FLT3, HOXA2, NF1, RPSA, PROK2,
SOS1, VKORC1, SLC6A19, FGFR2, KRT5, CREBBP, UBE3B, KCNA5, CLCN1, PDGFRB, RLBP1, EHHADH, FOXC1, TP63, SPTBN2, SERPINE1, SELENON, RFXAP, SPG7, KMT2A, WNT4, ATN1, KRT6C, ACTG2, SPTLC2,
CYP2A6, OPA3, CRYBA1, ZNF750, MLLT3, HPGD, BSCL2, ANKRD11, CETP, SCN9A, SCN1A, KCNE1, MVK, ACP5, F11, KIF22, JUP, ARID1B, C9orf72, GFI1B, ELN, KIF11, VCP, GJA3, CHRNA1,
POU4F3, VSX1, MYL3, CYP1A2, GLRA1, TRPA1, ECE1, IGHG1, ASAH1, GATA3, INF2, HMGA2, DCTN1, G6PD, TUBB1, DNMT1, SDHB, STAT1, KMT2D, FGFR3, H19, CD36, TRPS1, FIGLA, EPB41L1,
IGF2R, ZNF644, SETX, TUBG1, FAM111A, APOB, SIX5, PTCH2, ITGA8, KCNQ3, BEST1, AGBL1, PRSS1, PUF60, CCDC78, KCNA1, COMP, ATXN8, TNF, RYR2, MECP2, KRT16, KRT10, MLLT1, APP,
KLHL7, RET, WNT10A, ANK2, AKT2, SOST, CFH, BMPR2, RUNX1, BFSP2, PAPPA, COCH, APOA5, FLG, HR, GRN, PPP2R2B, VDR, TNNC1, MN1, GRIN2A, CYP1A1, DES, TMPO, TGFB3,
SCN4B, TARDBP, VCAN, HPD, MINPP1, SKI, GRHL3, LDB3, PIEZO1, FGF23, ANO3, NANOS1, CNNM2, SOX2, POLG, NCSTN, TOPORS, MYH9, RPS17, CA4, SDHD, PLAT, FKBP10, REEP1, SAMHD1,
CALR3, KRT4, RDH5, PITX2, CHRNB2, SLC6A2, NOP56, MKRN3, BMPR1A, TPM1, GDNF, TYR, HS6ST1, TWIST1, EEF2, HBG2, GNRH1, CSF3R, SLC17A8, SQSTM1, PAX3, SERPINA6, CBL, TBX4, TTBK2,
TUBA1A, CA12, ELANE, TNNT2, PROC, MYH6, ATP2C1, MPL, CHN1, BMP2, SLC33A1, CHMP4B, MEN1, DCC, ZBTB18, KBTBD13, CRX, FGF9, NOTCH1, COL6A2, C1QTNF5, NOL3, RHO, NPPA, PKP2,
THPO, PTH1R, SNTA1, PITX1, MATR3, SCN2A, MYLK, SHH, SEMA3E, CACNA1C, MYH8, MIR184, SERPING1, OPA1, HBD, MNX1, AVP, RAD51, JAK2, CACNA1D, TGFBI, TGIF1, FUS, MYF6, SPR,
PRICKLE2, PITPNM3, UROD, ITGA2, COL1A1, HMBS, SRP72, AIP, PSEN1, DNA2, CBX2, DIAPH3, RTN2, RRM2B, PRKAG2, MAFB, DEPDC5, GLI2, CRYAB, HTRA2, TGFBR2, LRP5, RB1, CHD7, GRIN2B,
MIPOL1, PRX, EPHX1, ANGPTL3, EGLN1, PRPH2, DSP, PPARG, VIM, CTNNA3, KRT81, DRD2, PTH, NTRK1, RAF1, NKX2-5, STXBP1, FAS, EXT2, EDNRB, COL9A2, SNCA, NOD2, MYB, SYNE1,
FTL, CTCF, DNM2, PDE8B, ACVR2B, RAB7A, SFTPA2, KLHL10, PFN1, CPOX, RPL11, CSF1R, CARD14, HBE1, GJB6, HNRNPDL, SLC2A9, IFITM5, CCDC50, NIPA1, SPINK5, TMC1, GATA2, TGFB1, POLR1D,
EFEMP1, ANKRD26, RAI1, TSC2, SCN4A, THRA, COL1A2, JPH3, REEP2, DTNA, AAGAB, ATXN8OS, SH3TC2, KIF21A, PPOX, HNF1A, APCDD1, SPAST, FOXC2, KCNMA1, FIG4, SPTB, CRYGD, PRRX1, CACNB4,
STEAP3, ITGA2B, RCVRN, AFF1, CEL, ANKH, TPM3, NODAL, THAP1, SDHA, APOA4, BMS1, THRB, SLC16A12, GNAI3, WWOX, DSG2, MPZ, CST3, GRIN1, TBX20, KCNC3, DELEC1, SMAD4, TCF4,
BLK, WNT5A, UBIAD1, UNC119, ATL1, NRAS, EFTUD2, GJA1, SOX18
